Gene list: testicular pure germ cell tumor
Species: Homo sapiens
Database: Harmonizome dataset DISEASES Text-mining Gene-Disease Association Evidence Scores
Set type: disease
Association: gene-disease associations from automated text-mining of biomedical literature
Measurement: association by text-mining

Genes (20):
- AFP (alpha fetoprotein)
- CSH1 (chorionic somatomammotropin hormone 1)
- CSH2 (chorionic somatomammotropin hormone 2)
- SP3 (Sp3 transcription factor)
- TNFRSF8 (TNF receptor superfamily member 8)
- UPK3A (uroplakin 3A)
- SFN (stratifin)
- KRT7 (keratin 7)
- HLA-G (major histocompatibility complex, class I, G)
- TIA1 (TIA1 cytotoxic granule associated RNA binding protein)
- SP1 (Sp1 transcription factor)
- PIDD1 (p53-induced death domain protein 1)
- GZMB (granzyme B)
- LCK (LCK proto-oncogene, Src family tyrosine kinase)
- KRT20 (keratin 20)
- PLAU (plasminogen activator, urokinase)
- ALPG (alkaline phosphatase, germ cell)
- ALPP (alkaline phosphatase, placental)
- ALPL (alkaline phosphatase, biomineralization associated)
- FASLG (Fas ligand)
